kinase activator activity
Danio rerio, Gene Ontology annotations

Binds to and increases the activity of a kinase, an enzyme which catalyzes of the transfer of a phosphate group, usually from ATP, to a substrate molecule.

Identifier: GO:0019209
Parent terms: is a enzyme activator activity; is a kinase regulator activity
Child terms with annotated genes: protein kinase activator activity (26)
Aspect: molecular function
Evidence codes: IBA biological aspect of ancestor; IEA electronic annotation

Genes annotated directly (2):
- tab1 (TGF-beta activated kinase 1/MAP3K7 binding protein 1): enables, IEA
- bcl10 (BCL10 immune signaling adaptor): contributes to, IBA

Further genes annotated to more specific terms (26):
- alkal1 (ALK and LTK ligand 1)
- alkal2a (ALK and LTK ligand 2a)
- alkal2b (ALK and LTK ligand 2b)
- camk1b (calcium/calmodulin dependent protein kinase Ib)
- ccnk (cyclin K)
- ccnt1 (cyclin T1)
- ccnt2a (cyclin T2a)
- ccnyl1 (cyclin Y like 1)
- cdk5r1b (cyclin dependent kinase 5, regulatory subunit 1b (p35))
- cks2 (CDC28 protein kinase regulatory subunit 2)
- dbf4b (DBF4B-CDC7 kinase regulatory subunit)
- epoa (erythropoietin a)
- epob (erythropoietin b)
- etaa1b (ETAA1 activator of ATR kinase b)
- gprc5ba (G protein-coupled receptor, class C, group 5, member Ba)
- grm1b (glutamate metabotropic receptor 1b)
- mob2b (MOB kinase activator 2b)
- nbn (nibrin)
- nrg1 (neuregulin 1)
- parp6b (poly (ADP-ribose) polymerase family, member 6b)
- rictora (RPTOR independent companion of MTOR, complex 2 a)
- rictorb (RPTOR independent companion of MTOR, complex 2b)
- si:dkeyp-92c9.2 (si:dkeyp-92c9.2)
- strada (STE20 related adaptor alpha)
- stradb (STE20 related adaptor beta)
- tpx2 (TPX2 microtubule nucleation factor)
